phosphatidylserine metabolic process
Sus scrofa, Gene Ontology annotations

The chemical reactions and pathways involving phosphatidylserines, any of a class of glycerophospholipids in which the phosphatidyl group is esterified to the hydroxyl group of L-serine. They are important constituents of cell membranes.

Identifier: GO:0006658
Synonyms: phosphatidylserine metabolism
Parent terms: is a modified amino acid metabolic process; is a glycerophospholipid metabolic process
Child terms with annotated genes: phosphatidylserine biosynthetic process (2); phosphatidylserine catabolic process (4); phosphatidylserine acyl-chain remodeling (5)
Aspect: biological process
Evidence codes: IEA electronic annotation

Genes annotated directly (3):
- PLA2G10: involved in, IEA
- PLA2G15 (phospholipase A2 group XV): involved in, IEA
- PLA2G3 (phospholipase A2 group III): involved in, IEA

Further genes annotated to more specific terms (11):
ABHD12, ABHD12B, ABHD16A, ABHD16B, LPCAT3, LPCAT4, MBOAT1, MBOAT2, PLA2G2F, PTDSS1, PTDSS2
